Organism: Homo sapiens
Source: miEAA, miRTarBase mature

microRNAs (11):
hsa-miR-620, hsa-miR-7161-5p, hsa-miR-8087, hsa-miR-4424, hsa-miR-4531, hsa-miR-1270, hsa-miR-548u, hsa-miR-4325, hsa-miR-4434, hsa-miR-4516, hsa-miR-5703

microRNA set: GOLGA8M
